Disease: ptosis
Species: Homo sapiens
Database: Rat Genome Database disease ontology annotations
Description: An eye disease characterized by the drooping or falling of the upper or lower eyelid.
Identifier: DOID:0060260
Synonyms: blepharoptoses; blepharoptosis; drooping eyelid; Eyelid Ptoses; eyelid ptosis
Parent terms: is a eyelid disease
Child terms with annotated genes: Baraitser-Winter syndrome (2); congenital ptosis (9); Ohdo syndrome (4); 3MC syndrome 2 (3); congenital fibrosis of the extraocular muscles 2 (1); Oliver-McFarlane syndrome (1); jaw-winking syndrome (2); Intellectual Developmental Disorder with Dysmorphic Facies and Ptosis (2)
Evidence codes: EXP inferred from experiment; IAGP association of genotype and phenotype

Genes annotated directly (147):
- ACTA1 (actin alpha 1, skeletal muscle): IAGP from ClinVar PMID:25741868
- ACTB (actin beta): IAGP from ClinVar; IAGP from ClinVar PMID:25741868
- ACTG1 (actin gamma 1): IAGP from ClinVar PMID:22366783
- ADAMTS2 (ADAM metallopeptidase with thrombospondin type 1 motif 2): IAGP from ClinVar PMID:28492532
- ADSS1 (adenylosuccinate synthase 1): IAGP from ClinVar PMID:25741868
- ALMS1 (ALMS1 centrosome and basal body associated protein): IAGP from ClinVar PMID:28492532
- ANKRD11 (ankyrin repeat domain 11): IAGP from ClinVar PMID:17576681; IAGP from ClinVar PMID:25741868
- ARID1B (AT-rich interaction domain 1B): IAGP from ClinVar PMID:10361086; IAGP from ClinVar PMID:17576681
- ARMC9 (armadillo repeat containing 9): IAGP from ClinVar PMID:17576681
- ASH1L (ASH1 like histone lysine methyltransferase): IAGP from ClinVar; IAGP from ClinVar PMID:25741868
- ASXL1 (ASXL transcriptional regulator 1): IAGP from ClinVar PMID:25741868
- ASXL2 (ASXL transcriptional regulator 2): IAGP from ClinVar PMID:27693232
- ATM (ATM serine/threonine kinase): IAGP from ClinVar PMID:17344846
- ATP1A3 (ATPase Na+/K+ transporting subunit alpha 3): IAGP from ClinVar PMID:25741868
- BICD2 (BICD cargo adaptor 2): IAGP from ClinVar PMID:28492532
- BRAF (B-Raf proto-oncogene, serine/threonine kinase): IAGP from ClinVar PMID:16439621; IAGP from ClinVar PMID:17551924; IAGP from ClinVar PMID:24033266; 1 more
- BRCA2 (BRCA2 DNA repair associated): IAGP from ClinVar PMID:25741868
- BTD (biotinidase): IAGP from ClinVar PMID:25741868
- CACNA1A (calcium voltage-gated channel subunit alpha1 A): IAGP from ClinVar PMID:10371528; IAGP from ClinVar PMID:25741868; IAGP from ClinVar PMID:28492532
- CC2D2A (coiled-coil and C2 domain containing 2A): IAGP from ClinVar PMID:19574260
- CDK13 (cyclin dependent kinase 13): IAGP from ClinVar PMID:25741868
- CDKL5 (cyclin dependent kinase like 5): IAGP from ClinVar PMID:18414213
- CHAMP1 (chromosome alignment maintaining phosphoprotein 1): IAGP from ClinVar PMID:25741868
- CHD3 (chromodomain helicase DNA binding protein 3): IAGP from ClinVar PMID:25741868
- CHD5 (chromodomain helicase DNA binding protein 5): IAGP from ClinVar PMID:25741868
- CHD7 (chromodomain helicase DNA binding protein 7): IAGP from ClinVar PMID:18505430
- CHD8 (chromodomain helicase DNA binding protein 8): IAGP from ClinVar; IAGP from ClinVar PMID:25741868
- CHRNB2 (cholinergic receptor nicotinic beta 2 subunit): IAGP from ClinVar PMID:26467025
- CHRND (cholinergic receptor nicotinic delta subunit): IAGP from ClinVar PMID:25741868
- CHRNE (cholinergic receptor nicotinic epsilon subunit): IAGP from ClinVar PMID:25741868
- CNTNAP1 (contactin associated protein 1): IAGP from ClinVar PMID:25741868
- COL11A1 (collagen type XI alpha 1 chain): IAGP from ClinVar PMID:23967202
- COL11A2 (collagen type XI alpha 2 chain): IAGP from ClinVar PMID:24033266
- COL17A1 (collagen type XVII alpha 1 chain): IAGP from ClinVar PMID:16199547
- COL1A2 (collagen type I alpha 2 chain): IAGP from ClinVar PMID:11288717
- COL5A1 (collagen type V alpha 1 chain): IAGP from ClinVar PMID:28492532
- CREBBP (CREB binding lysine acetyltransferase): IAGP from ClinVar PMID:25741868
- CRELD1 (CRELD disulfide isomerase 1): IAGP from ClinVar PMID:25741868
- DNM2 (dynamin 2): IAGP from ClinVar PMID:16227997
- DOK7 (docking protein 7): IAGP from ClinVar PMID:16794080; IAGP from ClinVar PMID:16917026
- DYNC1H1 (dynein cytoplasmic 1 heavy chain 1): IAGP from ClinVar PMID:25741868
- DYSF (dysferlin): IAGP from ClinVar PMID:17698709
- ECEL1 (endothelin converting enzyme like 1): IAGP from ClinVar PMID:23261301; IAGP from ClinVar PMID:25741868
- EFEMP1 (EGF-like fibulin extracellular matrix protein 1): IAGP from ClinVar PMID:28492532
- EP300 (EP300 lysine acetyltransferase): IAGP from ClinVar PMID:25741868
- ETS1 (ETS proto-oncogene 1, transcription factor): IAGP from ClinVar PMID:25741868
- FAT1 (FAT atypical cadherin 1): IAGP from ClinVar PMID:25741868
- FAT4 (FAT atypical cadherin 4): IAGP from ClinVar PMID:25741868
- FGFR1 (fibroblast growth factor receptor 1): IAGP from ClinVar PMID:16757108
- FKRP (fukutin related protein): IAGP from ClinVar PMID:25741868
- FOXC2 (forkhead box C2): IAGP PMID:11371511
- FOXF1 (forkhead box F1): IAGP from ClinVar PMID:15520767
- GATAD2B (GATA zinc finger domain containing 2B): IAGP from ClinVar; IAGP from ClinVar PMID:25741868
- GBA1 (glucosylceramidase beta 1): IAGP from ClinVar PMID:10079102
- GLI3 (GLI family zinc finger 3): IAGP from ClinVar PMID:28492532
- GRIA3 (glutamate ionotropic receptor AMPA type subunit 3): IAGP from ClinVar PMID:29016847
- HNRNPK (heterogeneous nuclear ribonucleoprotein K): IAGP from ClinVar PMID:25741868
- HSD17B4 (hydroxysteroid 17-beta dehydrogenase 4): IAGP from ClinVar PMID:24033266
- HUWE1 (HECT, UBA and WWE domain containing E3 ubiquitin protein ligase 1): IAGP from ClinVar PMID:25741868
- IGHMBP2 (immunoglobulin mu DNA binding protein 2): IAGP from ClinVar PMID:14681881
- ITPR1 (inositol 1,4,5-trisphosphate receptor type 1): IAGP from ClinVar PMID:12824425
- KANSL1 (KAT8 regulatory NSL complex subunit 1): IAGP from ClinVar; IAGP from ClinVar PMID:25741868
- KAT6B (lysine acetyltransferase 6B): IAGP from ClinVar PMID:25741868
- KCNA1 (potassium voltage-gated channel subfamily A member 1): IAGP from ClinVar PMID:23349320
- KCNQ5 (potassium voltage-gated channel subfamily Q member 5): IAGP from ClinVar PMID:25741868
- KIF1A (kinesin family member 1A): IAGP from ClinVar PMID:25741868
- KIF7 (kinesin family member 7): IAGP from ClinVar PMID:25741868
- KLHL7 (kelch like family member 7): IAGP from ClinVar PMID:25741868
- KMT2A (lysine methyltransferase 2A): IAGP from ClinVar; IAGP from ClinVar PMID:22795537; IAGP from ClinVar PMID:25741868
- KMT2D (lysine methyltransferase 2D): IAGP from ClinVar PMID:21280141
- KRAS (KRas proto-oncogene, GTPase): IAGP from ClinVar; IAGP from ClinVar PMID:17056636; IAGP from ClinVar PMID:26854235
- LRRK2 (leucine rich repeat kinase 2): EXP from CTD PMID:31174552
- MAGEL2 (MAGE family member L2): IAGP from ClinVar PMID:25473036
- MAP2K2 (mitogen-activated protein kinase kinase 2): IAGP from ClinVar PMID:16439621
- MCCC2 (methylcrotonyl-CoA carboxylase subunit 2): IAGP from ClinVar PMID:25741868
- MECR (mitochondrial trans-2-enoyl-CoA reductase): IAGP from ClinVar PMID:17576681; IAGP from ClinVar PMID:25741868
- MED12 (mediator complex subunit 12): IAGP from ClinVar PMID:25741868
- MEFV (MEFV innate immunity regulator, pyrin): IAGP from ClinVar PMID:10090880
- MITF (melanocyte inducing transcription factor): IAGP from ClinVar PMID:10578055
- MT-ATP6 (mitochondrially encoded ATP synthase 6): IAGP from ClinVar PMID:27450679
- MT-TL2 (mitochondrially encoded tRNA leucine 2 (CUN)): IAGP from ClinVar PMID:21882289
- MVK (mevalonate kinase): IAGP from ClinVar PMID:10369261
- MYH11 (myosin heavy chain 11): IAGP from ClinVar PMID:25741868
- MYLK (myosin light chain kinase): IAGP from ClinVar PMID:25741868
- MYO18B (myosin XVIIIB): IAGP from ClinVar PMID:28492532
- MYO7A (myosin VIIA): IAGP from ClinVar PMID:18181211
- NALCN (sodium leak channel, non-selective): IAGP from ClinVar PMID:25741868
- NGLY1 (N-glycanase 1): IAGP from ClinVar PMID:16199547
- NIPBL (NIPBL cohesin loading factor): IAGP from ClinVar PMID:15146186
- NUS1 (NUS1 dehydrodolichyl diphosphate synthase subunit): IAGP from ClinVar PMID:25741868
- OPA1 (OPA1 mitochondrial dynamin like GTPase): IAGP from ClinVar PMID:12036970
- ORC1 (origin recognition complex subunit 1): IAGP from ClinVar PMID:25741868
- PDCD10 (programmed cell death 10): IAGP from ClinVar PMID:15543491
- PDHB (pyruvate dehydrogenase E1 subunit beta): IAGP from ClinVar PMID:25741868
- PIGQ (phosphatidylinositol glycan anchor biosynthesis class Q): IAGP from ClinVar PMID:16199547
- PMP22 (peripheral myelin protein 22): IAGP from ClinVar PMID:26467025
- POLG (DNA polymerase gamma, catalytic subunit): IAGP from ClinVar PMID:11431686; IAGP from ClinVar PMID:12565911
- PPP2R1A (protein phosphatase 2 scaffold subunit Aalpha): IAGP from ClinVar PMID:25741868
- PTPN11 (protein tyrosine phosphatase non-receptor type 11): IAGP from ClinVar PMID:11704759; IAGP from ClinVar PMID:11992261; IAGP from ClinVar PMID:24033266
- PUF60 (poly(U) binding splicing factor 60): IAGP from ClinVar; IAGP from ClinVar PMID:25741868
- QRICH1 (glutamine rich 1): IAGP from ClinVar PMID:25741868
- RAD21 (RAD21 cohesin complex component): IAGP from ClinVar PMID:25741868
- RAD51 (RAD51 recombinase): IAGP from ClinVar PMID:25741868
- RIT1 (Ras like without CAAX 1): IAGP from ClinVar PMID:23791108; IAGP from ClinVar PMID:25741868
- RNASEH1 (ribonuclease H1): IAGP from ClinVar PMID:25741868
- RPS6KA3 (ribosomal protein S6 kinase A3): IAGP from ClinVar PMID:25741868
- RTN2 (reticulon 2): IAGP from ClinVar PMID:25741868
- RYR1 (ryanodine receptor 1): IAGP from ClinVar PMID:25741868
- RYR2 (ryanodine receptor 2): IAGP from ClinVar PMID:23861362
- SCN4A (sodium voltage-gated channel alpha subunit 4): IAGP from ClinVar PMID:1310898
- SCNN1B (sodium channel epithelial 1 subunit beta): IAGP from ClinVar PMID:25741868
- SDHA (succinate dehydrogenase complex flavoprotein subunit A): IAGP from ClinVar PMID:28492532
- SETD2 (SET domain containing 2, histone lysine methyltransferase): IAGP from ClinVar PMID:25741868
- SETD5 (SET domain containing 5): IAGP from ClinVar PMID:25741868
- SIN3A (SIN3 transcription regulator family member A): IAGP from ClinVar PMID:25741868
- SKI (SKI proto-oncogene): IAGP from ClinVar PMID:23023332
- SLC22A5 (solute carrier family 22 member 5): IAGP from ClinVar PMID:11715001
- SLC2A1 (solute carrier family 2 member 1): IAGP from ClinVar PMID:21832227; IAGP from ClinVar PMID:25741868
- SLC35C1 (solute carrier family 35 member C1): IAGP from ClinVar PMID:25741868
- SMARCA4 (SWI/SNF related BAF chromatin remodeling complex subunit ATPase 4): IAGP from ClinVar PMID:25741868
- SOS1 (SOS Ras/Rac guanine nucleotide exchange factor 1): IAGP from ClinVar PMID:17143282; IAGP from ClinVar PMID:17143285; IAGP from ClinVar PMID:25741868
- SOX6 (SRY-box transcription factor 6): IAGP from ClinVar PMID:25741868
- SOX9 (SRY-box transcription factor 9): IAGP from ClinVar PMID:25741868
- SPEN (spen family transcriptional repressor): IAGP from ClinVar PMID:25741868
- SPG7 (SPG7 matrix AAA peptidase subunit, paraplegin): IAGP from ClinVar PMID:25741868
- STRA6 (signaling receptor and transporter of retinol STRA6): IAGP from ClinVar PMID:19839040
- SYNE1 (spectrin repeat containing nuclear envelope protein 1): IAGP from ClinVar PMID:25741868
- SYT1 (synaptotagmin 1): IAGP from ClinVar PMID:25741868
- TAB2 (TGF-beta activated kinase 1 (MAP3K7) binding protein 2): IAGP from ClinVar PMID:25741868
- TBCK (TBC1 domain containing kinase): IAGP from ClinVar PMID:25741868
- TBL1XR1 (TBL1X/Y related 1): IAGP from ClinVar PMID:28492532
- TH (tyrosine hydroxylase): IAGP from ClinVar PMID:20056467
- TK2 (thymidine kinase 2): IAGP from ClinVar PMID:12682338; IAGP from ClinVar PMID:22345218
- TOR1A (torsin family 1 member A): IAGP from ClinVar PMID:25741868
- TPM2 (tropomyosin 2): IAGP from ClinVar PMID:22832343
- TRAPPC9 (trafficking protein particle complex subunit 9): IAGP from ClinVar PMID:25741868
- TRMU (tRNA mitochondrial 2-thiouridylase): IAGP from ClinVar PMID:19732863
- TRRAP (transformation/transcription domain associated protein): IAGP from ClinVar PMID:25741868
- TUBA1A (tubulin alpha 1a): IAGP from ClinVar; IAGP from ClinVar PMID:25741868
- TUBB6 (tubulin beta 6 class V): IAGP from ClinVar PMID:25741868
- TWNK (twinkle mtDNA helicase): IAGP from ClinVar PMID:25741868
- UNC80 (unc-80 subunit of NALCN channel complex): IAGP from ClinVar PMID:28492532
- USP9X (ubiquitin specific peptidase 9 X-linked): IAGP from ClinVar PMID:25741868
- YPEL3 (yippee like 3): IAGP from ClinVar PMID:25741868
- ZMIZ1 (zinc finger MIZ-type containing 1): IAGP from ClinVar PMID:25741868
- ZNF148 (zinc finger protein 148): IAGP from ClinVar PMID:27964749
- ZNF292 (zinc finger protein 292): IAGP from ClinVar PMID:25741868

Genes annotated directly: IAGP from ClinVar (22):
- AFF2 (ALF transcription elongation factor 2)
- ANK2 (ankyrin 2)
- CIC (capicua transcriptional repressor)
- DYRK1A (dual specificity tyrosine phosphorylation regulated kinase 1A)
- FLNA (filamin A)
- HNRNPU (heterogeneous nuclear ribonucleoprotein U)
- KDM1A (lysine demethylase 1A)
- LAMA1 (laminin subunit alpha 1)
- MAP2 (microtubule associated protein 2)
- MBD5 (methyl-CpG binding domain protein 5)
- OPHN1 (oligophrenin 1)
- PCDH19 (protocadherin 19)
- PHF8 (PHD finger protein 8)
- PMPCB (peptidase, mitochondrial processing subunit beta)
- SCN8A (sodium voltage-gated channel alpha subunit 8)
- SET (SET nuclear proto-oncogene)
- SLC6A2 (solute carrier family 6 member 2)
- STT3A (STT3 oligosaccharyltransferase complex catalytic subunit A)
- TCF4 (transcription factor 4)
- TOPORS (TOP1 binding arginine/serine rich protein, E3 ubiquitin ligase)
- UBE2A (ubiquitin conjugating enzyme E2 A)
- UTRN (utrophin)

Further genes annotated to more specific terms (14):
PHOX2A, PNPLA6, KIF5C, BRPF1, SMARCA2, MYH10, COLEC11, RAB3GAP1, SLC26A2, CDH23, ZFHX4, MASP1, UBE3B, RPL10L
